transient cerebral ischemia
Drosophila melanogaster, Alliance of Genome Resources disease annotations

A brain ischemia that is characterized by ischemia of brief duration and without resultant tissue death.

Identifier: DOID:224
Synonyms: anterior circulation transient ischemic attack; Brain Stem Ischemia, Transient; Brain Stem Transient Ischemic Attack; Brainstem Transient Ischemic Attack; Brain TIA; Carotid Circulation Transient Ischemic Attack
Parent terms: is a brain ischemia; is a Reperfusion Injury
Evidence codes: IEA electronic annotation

Associated genes (172):
- Fadd: marker via orthology, IEA based on Fadd (Rno)
- Myb: marker via orthology, IEA based on Myb (Rno)
- CG34354: marker via orthology, IEA based on Tia1 (Rno), Tial1 (Rno)
- Cdk5: marker via orthology, IEA based on Cdk5 (Rno)
- Ank2: marker via orthology, IEA based on Ank2 (Rno)
- His2A:CG33853: implicated via orthology, IEA based on H2ax (Rno)
- Daxx: implicated via orthology, IEA based on Daxx (Rno)
- Nrx-1: marker via orthology, IEA based on Nrxn1 (Rno)
- Nf1: marker via orthology, IEA based on Nf1 (Rno)
- Lam: implicated via orthology, IEA based on Lmna (Rno)
- CG17271: marker via orthology, IEA based on Mcfd2 (Rno)
- ATPsynbeta: marker via orthology, IEA based on Atp5f1b (Rno)
- HtrA2: implicated via orthology, IEA based on Htra2 (Rno)
- Spn28B: marker via orthology, IEA based on Agt (Rno)
- His2A:CG33817: implicated via orthology, IEA based on H2ax (Rno)
- His2A:CG33850 (histone H2A): implicated via orthology, IEA based on H2ax (Rno)
- Hsc70-3: marker via orthology, IEA based on Hspa5 (Rno)
- His2A:CG33814: implicated via orthology, IEA based on H2ax (Rno)
- Eglp3: marker via orthology, IEA based on Aqp4 (Rno)
- Fmr1: marker via orthology, IEA based on Fmr1 (Rno)
- IKKbeta: marker via orthology, IEA based on Ikbkb (Rno)
- His2A:CG33844: implicated via orthology, IEA based on H2ax (Rno)
- sqd: implicated via orthology, IEA based on Hnrnpab (Rno)
- Spn85F (Serpin 85F): implicated via orthology, IEA based on SERPINF1 (Hsa)
- Wnk: marker via orthology, IEA based on Wnk1 (Rno), Wnk2 (Rno), Wnk4 (Rno)
- PCNA: marker via orthology, IEA based on Pcna (Rno)
- Axn: marker via orthology, IEA based on Axin2 (Rno)
- RpS6: implicated via orthology, IEA based on Rps6 (Rno)
- sax: marker via orthology, IEA based on Acvrl1 (Rno)
- Tango11: implicated via orthology, IEA based on Mff (Rno)
- His2A:CG33856: implicated via orthology, IEA based on H2ax (Rno)
- hop: marker via orthology, IEA based on Jak1 (Rno) | implicated via orthology, IEA based on Jak2 (Rno)
- Adar: implicated via orthology, IEA based on Adarb1 (Rno)
- wdb: marker via orthology, IEA based on Ppp2r5e (Rno)
- NKCC: marker via orthology, IEA based on Slc12a2 (Rno)
- Atf-2: implicated via orthology, IEA based on Atf2 (Rno)
- His2A:CG33838: implicated via orthology, IEA based on H2ax (Rno)
- Gad1: marker via orthology, IEA based on Gad1 (Rno), Gad2 (Rno)
- CG2201: marker via orthology, IEA based on Chka (Rno)
- His2A:CG33859: implicated via orthology, IEA based on H2ax (Rno)
- Eglp2: marker via orthology, IEA based on Aqp4 (Rno)
- His2A:CG31618: implicated via orthology, IEA based on H2ax (Rno)
- Pten: marker via orthology, IEA based on Pten (Rno)
- Rack1 (Receptor of activated protein kinase C 1): implicated via orthology, IEA based on Rack1 (Rno)
- Ank: marker via orthology, IEA based on Ank1 (Rno), Ank2 (Rno)
- dnc (dunce): marker via orthology, IEA based on Pde4d (Rno)
- stl (stall): marker via orthology, IEA based on Adamts1 (Rno), Adamts4 (Rno)
- Hrb87F (Heterogeneous nuclear ribonucleoprotein at 87F): marker via orthology, IEA based on Hnrnpa2b1 (Rno)
- Spn28Da: marker via orthology, IEA based on Agt (Rno)
- Nos: implicated via orthology, IEA based on Nos1 (Rno), Nos3 (Rno)
- hppy (happyhour): implicated via orthology, IEA based on Map4k1 (Rno)
- Got1: implicated via orthology, IEA based on GOT1 (Hsa), Got1 (Rno)
- Toll-9: marker via orthology, IEA based on Tlr2 (Rno)
- His2A:CG33865: implicated via orthology, IEA based on H2ax (Rno)
- Jra: marker via orthology, IEA based on Jund (Rno)
- CaMKII: marker via orthology, IEA based on Camk2a (Rno)
- htl: marker via orthology, IEA based on Fgfr1 (Rno), Fgfr2 (Rno)
- CG4461: marker via orthology, IEA based on Hspb1 (Rno)
- CG13133: marker via orthology, IEA based on Hspb1 (Rno)
- Irp-1A: marker via orthology, IEA based on Ireb2 (Rno)
- sli: marker via orthology, IEA based on Slit2 (Rno)
- PCNA2: marker via orthology, IEA based on Pcna (Rno)
- Drip: marker via orthology, IEA based on Aqp4 (Rno)
- D: marker via orthology, IEA based on Sox2 (Rno)
- Sod1: implicated via orthology, IEA based on SOD1 (Hsa)
- Ncc69 (sodium chloride cotransporter 69): marker via orthology, IEA based on Slc12a2 (Rno)
- Spn42Dc: marker via orthology, IEA based on Agt (Rno)
- nec: marker via orthology, IEA based on Agt (Rno)
- robo1: marker via orthology, IEA based on Robo1 (Rno), Robo2 (Rno)
- sima: marker via orthology, IEA based on Hif1a (Rno)
- Pu: implicated via orthology, IEA based on Gch1 (Rno)
- His2A:CG33835: implicated via orthology, IEA based on H2ax (Rno)
- esc (extra sexcombs): implicated via orthology, IEA based on Eed (Rno)
- Mkk4: implicated via orthology, IEA based on Map2k4 (Rno)
- His2A:CG33847 (histone H2A): implicated via orthology, IEA based on H2ax (Rno)
- Spn43Aa: marker via orthology, IEA based on Agt (Rno)
- Ask1: marker via orthology, IEA based on Map3k5 (Rno)
- His2A:CG33832: implicated via orthology, IEA based on H2ax (Rno)
- Sirt6: marker via orthology, IEA based on Sirt6 (Rno)
- Spn88Ea: marker via orthology, IEA based on Agt (Rno)
- trv: marker via orthology, IEA based on Tia1 (Rno), Tial1 (Rno)
- Opa1: implicated via orthology, IEA based on Opa1 (Rno)
- Gs2: marker via orthology, IEA based on Glul (Rno)
- His2A:CG33808: implicated via orthology, IEA based on H2ax (Rno)
- Spn38F: marker via orthology, IEA based on Agt (Rno)
- His2A:CG33820: implicated via orthology, IEA based on H2ax (Rno)
- CrebB: marker via orthology, IEA based on Crem (Rno) | implicated via orthology, IEA based on Creb1 (Rno)
- Ercc1: marker via orthology, IEA based on ERCC1 (Hsa)
- Gs1: marker via orthology, IEA based on Glul (Rno)
- Spn42Dd: marker via orthology, IEA based on Agt (Rno)
- Spn88Eb: marker via orthology, IEA based on Agt (Rno)
- His2A:CG33823: implicated via orthology, IEA based on H2ax (Rno)
- Rox8: marker via orthology, IEA based on Tia1 (Rno), Tial1 (Rno)
- XRCC1: marker via orthology, IEA based on Xrcc1 (Rno)
- BNIP3: marker via orthology, IEA based on Bnip3 (Rno)
- Spn31A: marker via orthology, IEA based on Agt (Rno)
- PlexB: implicated via orthology, IEA based on Plxnd1 (Rno)
- AIF: marker via orthology, IEA based on Aifm1 (Rno)
- sona: marker via orthology, IEA based on Adamts1 (Rno)
- Tl (Toll): marker via orthology, IEA based on Tlr2 (Rno)
- ss: implicated via orthology, IEA based on Ahr (Rno)
- htt: marker via orthology, IEA based on Htt (Rno)
- His2A:CG33862: implicated via orthology, IEA based on H2ax (Rno)
- Spn53F: marker via orthology, IEA based on Agt (Rno)
- vn: implicated via orthology, IEA based on NRG1 (Hsa)
- Drice: implicated via orthology, IEA based on Casp3 (Rno)
- His2A:CG33829: implicated via orthology, IEA based on H2ax (Rno)
- Gpxl (Glutathione peroxidase-like): marker via orthology, IEA based on GPX3 (Hsa)
- HDAC4: marker via orthology, IEA based on Hdac5 (Rno)
- Stat92E: implicated via orthology, IEA based on Stat3 (Rno)
- Hrb98DE: marker via orthology, IEA based on Hnrnpa2b1 (Rno)
- Delta: marker via orthology, IEA based on Dll4 (Rno)
- Spn47C: marker via orthology, IEA based on Agt (Rno)
- Itpr: marker via orthology, IEA based on Itpr1 (Rno)
- PPP1R15: marker via orthology, IEA based on Ppp1r15a (Rno)
- Cbl: implicated via orthology, IEA based on Cbl (Rno)
- Tehao (tehao): marker via orthology, IEA based on Tlr2 (Rno)
- Ork1: marker via orthology, IEA based on Kcnk2 (Rno)
- robo3: marker via orthology, IEA based on Robo1 (Rno), Robo2 (Rno)
- Hsc70-1: marker via orthology, IEA based on Hspa8 (Rno)
- Zw: implicated via orthology, IEA based on G6pd (Rno)
- hh: marker via orthology, IEA based on Shh (Rno)
- cact: marker via orthology, IEA based on Nfkb1 (Rno)
- VGlut: marker via orthology, IEA based on Slc17a6 (Rno), Slc17a7 (Rno), Slc17a8 (Rno)
- MBD-like: marker via orthology, IEA based on Mbd2 (Rno), Mbd3 (Rno)
- Spn: implicated via orthology, IEA based on Ppp1r9a (Rno)
- Spn28F: marker via orthology, IEA based on Agt (Rno)
- CycH: marker via orthology, IEA based on Ccnh (Rno)
- Irk3: marker via orthology, IEA based on Kcnj10 (Rno)
- Marf: marker via orthology, IEA based on Mfn2 (Rno)
- Hsc70-4: marker via orthology, IEA based on Hspa8 (Rno)
- Spn55B: marker via orthology, IEA based on Agt (Rno)
- Parp1: implicated via orthology, IEA based on Parp1 (Rno)
- toy: marker via orthology, IEA based on Pax6 (Rno)
- Spn28Dc: implicated via orthology, IEA based on Serpine1 (Rno)
- LamC: implicated via orthology, IEA based on Lmna (Rno)
- fzo: marker via orthology, IEA based on Mfn2 (Rno)
- CG43366: implicated via orthology, IEA based on SERPINF1 (Hsa)
- Eglp1: marker via orthology, IEA based on Aqp4 (Rno)
- robo2: marker via orthology, IEA based on Robo2 (Rno)
- slbo: marker via orthology, IEA based on Cebpa (Rno)
- trx: implicated via orthology, IEA based on Kmt2a (Rno)
- CG7497: marker via orthology, IEA based on Ptger2 (Rno), Ptger4 (Rno)
- N: marker via orthology, IEA based on Notch1 (Rno)
- CG33159: implicated via orthology, IEA based on Elane (Rno)
- Sod2: marker via orthology, IEA based on Sod2 (Rno)
- Dcp-1: marker via orthology, IEA based on Casp7 (Rno) | implicated via orthology, IEA based on Casp3 (Rno)
- Hsf: marker via orthology, IEA based on Hsf1 (Rno)
- nej: marker via orthology, IEA based on Ep300 (Rno)
- Mrtf: marker via orthology, IEA based on Mrtfa (Rno)
- CG7140: implicated via orthology, IEA based on G6pd (Rno)
- key: marker via orthology, IEA based on Optn (Rno)
- Ogg1: marker via orthology, IEA based on Ogg1 (Rno)
- mTor: marker via orthology, IEA based on Mtor (Rno)
- Su(var)3-3: marker via orthology, IEA based on Kdm1a (Rno)
- Rab3-GEF (Rab3 GDP-GTP exchange factor): marker via orthology, IEA based on Madd (Rno)
- Sod3: implicated via orthology, IEA based on SOD1 (Hsa)
- btl (breathless): marker via orthology, IEA based on Fgfr1 (Rno), Fgfr2 (Rno)
- sphe: implicated via orthology, IEA based on Elane (Rno)
- Drep4: marker via orthology, IEA based on Dffb (Rno)
- Mo25: marker via orthology, IEA based on Cab39 (Rno)
- mys: marker via orthology, IEA based on Itgb3 (Rno)
- Irp-1B: marker via orthology, IEA based on Ireb2 (Rno)
- Sin3A (Sin3A): implicated via orthology, IEA based on Sin3a (Rno)
- His2A:CG33841: implicated via orthology, IEA based on H2ax (Rno)
- CG32271: implicated via orthology, IEA based on Elane (Rno)
- His2A:CG33826: implicated via orthology, IEA based on H2ax (Rno)
- Spn27A: marker via orthology, IEA based on Agt (Rno)
- Eglp4: marker via orthology, IEA based on Aqp4 (Rno)
- Decay: implicated via orthology, IEA based on Casp3 (Rno)
- Nmdar2: implicated via orthology, IEA based on Grin2a (Rno); IEA based on Grin2a (Rno), Grin2b (Rno) | marker via orthology, IEA based on Grin2a (Rno), Grin2b (Rno)
- escl: implicated via orthology, IEA based on Eed (Rno)
